Organism: Rattus norvegicus
Source: miEAA, GO Annotations indirect mature

microRNAs (4):
- rno-miR-124-3p
- rno-miR-181c-5p
- rno-miR-199a-5p
- rno-miR-27a-3p

microRNA set: phagocytic cup (GO:0001891)
